Organism: Homo sapiens
Source: ChEA3 tissue library, prostate
Content: genes co-expressed with the factor in samples of this tissue

Co-expressed genes (300):
DDX25, CCNB3P1, RP11-1016B18.1, KCTD19, GUSBP5, RP11-90O23.1, NR1I3, PRR23C, SPATA31A7, CMB9-22P13.1, AC111200.2, P2RX3, RP11-390M11.1, AL354828.1, RP11-354K4.1, RP1-296G17.3, TBCAP3, MTND4P30, RBM22P2, HOATZ, RP11-15G8.1, MTCO1P25, GALNT9, DNAAF1, LRTOMT,
PTGIR, SLC28A2, SLC13A1, AC013474.4, RPGRIP1, KRTAP5-4, ZNF90, CTD-2090I13.3, FAAP24, CTC-479C5.12, SLC7A9, CDHR4, BRICD5, AC012454.4, DPP6, FOXH1, CHST5, CTC-484M2.1, RPL13AP6, RP11-734E19.1, ABHD1, ZNF556, ZNF20, ANKRD19P, GS1-309P15.4,
ANKRD45, MYL10, RP11-820K3.2, COA8, SNRNP35, SYT5, POU6F2, RP11-290O12.1, RP11-44D5.1, GBP1P1, AC008686.1, SUN3, RP11-315D16.2, AC129778.2, MTND2P12, TEKT3, RP11-804M7.1, TBCAP2, DEGS2, LINC00933, RPL21P122, ARID3A, RP11-691N7.6, SERPINB10, ZNF788P,
RP11-10G12.2, LYPD5, PSMD10P2, RP11-334E6.2, SPDYE7P, RP11-434D2.9, RP4-701O16.5, POLR1G, PRR19, ZNF791, MORN3, ZNF414, NQO2, PCDHB1, ZNF567, SHC1P2, DNAJC5B, LIPC, RPL23AP57, AMD1P4, STOML1, FAM221B, GAGE12E, AC005752.10, LDHBP1,
SLC60A2P1, MED15P9, ZNF90P3, SRPK2P1, TRIM64, HMGB1P1, MGC2752, RPL5P9, LL0XNC01-131B10.2, POLD4, ZNF273, CEP104, SIX3, AIPL1, AC009967.3, CTB-167G5.6, RP11-480O10.2, GBA1LP, GABBR2, GAGE1, RP11-140L24.3, OR8B9P, KLLN, DGCR6, DNAJC17,
RPS8P10, RP11-93O17.2, EMILIN3, ZNF257, STMND1, DYDC1, PTGDR2, SRL, CSTL1, RP11-983G14.3, MIXL1, CYP2B6, NPM1P4, GP1BB, ATP1A4, B3GNT4, RP11-23E10.4, EIF5B, TTLL2, CCL15, SLC25A48, RP11-29H23.5, RMND5B, ZG16, FUT2BP,
RPL12P27, SLA2, ITFG2, NCR1, CRTAM, RP13-130D24.1, NPB, TMEM145, SYT14, BCL7A, ZNF766, RP11-345J4.5, RAD9A, DND1, BRD7P2, AC091492.2, MESD, RP11-529J17.3, ARHGAP19-SLIT1, PRAM1, RPSAP69, RP11-542C16.2, AK7, ST13P2, ODAPH,
RP11-130L8.3, PIGM, DLEC1, GRK4, AC074019.2, CCL22, YWHAEP1, SWSAP1, FAM124A, QTGAL, CRLF2, ZNF526, CTC-454I21.3, RP11-692M12.5, P2RY11, PSPN, NAP1L6P, ZNF157, GGTA2P, TMEM239, PHKG1, FAM133DP, CYP3A43, CTC-260F20.3, THOC2,
ZNF396, SVOP, TRIM72, FGF22, CRPPA, NKAP, MEFV, C2orf81, CHIAP2, RP11-532L16.1, RSPH9, DGAT1, RP11-24B13.2, SHCBP1L, RP11-113I24.1, KNOP1P4, C12orf43, CCR4, ARL11, FUZ, CNR2, RP4-785G19.2, RP11-34P1.1, GEMIN6, KRT42P,
RP11-48B14.1, DHRS7B, DNASE2, ZNF674, TRIML2, LLNLF-187D8.1, RP11-510I21.1, SLC49A3, SH2D7, TRAPPC5, RPL5P24, TMEM266, BAIAP3, SPMIP5, SLC4A1APP1, PPM1N, RPSAP75, AC004953.1, METRN, RNASEK-C17orf49, CDC20B, C5orf63, MOBP, WDR55, ZBTB8A,
ANKRD16, PDILT, ARL14EP, CCDC34, RP11-1348G14.1, HMGN1P38, HMGB1P39, DALRD3, OR8B6P, DNAAF4, BCAS4, MRPS17P1, CTD-2192J16.22, RP11-1109M24.14, RP11-468E2.4, FRG1FP, PRRG3, MOV10L1, ZDHHC24, RPL23AP38, HTATSF1P1, EIF2S2P2, NSRP1, TEX11, RP11-43P5.1,
ANKRD20A17P, GOLGA6L5P, WDR83, RP11-628J14.1, ADAM29, ZNF284, RP5-928E24.4, GVQW1, AARD, IFT122, ZNF713, HMGN1P37, DUSP28, EFCAB10, AD000671.6, PPP1R14D, MMAB, TTC36, CTD-2521M24.4, TMEM41A, ZBTB3, DUSP19, RP11-36C20.1, SAG, RPL5P12

Transcription factor: TERB1 (telomere repeat binding bouquet formation protein 1)
